Gene set: lysophosphatidic acid acyltransferase activity
Species: Homo sapiens
Database: Harmonizome dataset GO Molecular Function Annotations 2023
Description: Catalysis of the transfer of acyl groups from an acyl-CoA to lysophosphatidic acid to form phosphatidic acid. (Gene Ontology, GO_0042171)
Link: http://amigo.geneontology.org/amigo/term/GO:0042171
Set type: molecular function
Association: gene-molecular function associations from curated gene annotations
Measurement: association by literature curation

Genes (21):
ABHD4 MBOAT1 ABHD5 MBOAT7 GPAT4 PNPLA3 LPCAT3 AGPAT4 AGPAT3 AGPAT1 LCLAT1 LPCAT1 GPAT3 CRLS1 TAFAZZIN AGPAT2 MBOAT2 LPCAT2 AGPAT5 LPGAT1 GPAT2
